# SPI1 (Spi-1 proto-oncogene) (part 11 of 15)

Organism: Homo sapiens
Source: GTRD 20.06
Method: at least one ChIP-seq meta-cluster of the factor in the promoter, -1000 to +100 bp from the transcription start site

Bound genes, continued:
LOC105374910, LOC105374943, LOC105374971, LOC105375050, LOC105375070, LOC105375115, LOC105375166, LOC105375224, LOC105375233, LOC105375268, LOC105375342, LOC105375344, LOC105375366, LOC105375483, LOC105375523, LOC105375589, LOC105375614, LOC105375623, LOC105375635, LOC105375638, LOC105375743, LOC105375753, LOC105375781, LOC105375826, LOC105375844,
LOC105375861, LOC105375875, LOC105375878, LOC105375903, LOC105375924, LOC105375971, LOC105375972, LOC105375976, LOC105375992, LOC105376034, LOC105376060, LOC105376070, LOC105376219, LOC105376292, LOC105376314, LOC105376350, LOC105376429, LOC105376567, LOC105376588, LOC105376805, LOC105376892, LOC105376944, LOC105377043, LOC105377134, LOC105377155,
LOC105377198, LOC105377203, LOC105377205, LOC105377253, LOC105377261, LOC105377329, LOC105377366, LOC105377438, LOC105377489, LOC105377543, LOC105377797, LOC105377858, LOC105377862, LOC105378066, LOC105378073, LOC105378209, LOC105378242, LOC105378289, LOC105378305, LOC105378311, LOC105378333, LOC105378464, LOC105378482, LOC105378798, LOC105378933,
LOC105379030, LOC105379100, LOC105379109, LOC105379230, LOC105379301, LOC105379327, LOC105379342, LOC105379350, LOC107983981, LOC107984010, LOC107984098, LOC107984195, LOC107984377, LOC107984399, LOC107984574, LOC107984643, LOC107984784, LOC107984851, LOC107984948, LOC107984970, LOC107985020, LOC107985028, LOC107985101, LOC107985126, LOC107985213,
LOC107985222, LOC107985380, LOC107985433, LOC107985453, LOC107985532, LOC107985535, LOC107985579, LOC107985688, LOC107985789, LOC107985792, LOC107985876, LOC107986178, LOC107986237, LOC107986277, LOC107986337, LOC107986400, LOC107986448, LOC107986453, LOC107986494, LOC107986749, LOC107986768, LOC107986822, LOC107986837, LOC107987142, LOC107987327,
LOC110467522, LOC112267969, LOC112268032, LOC112268136, LOC112268173, LOC112268198, LOC112268252, LOC112268410, LOC112268475, LOC115308161, LOC117779438, LOC119746555, LOC121725015, LOC122394732, LOC122455340, LOC122526780, LOC124900175, LOC124900177, LOC124900179, LOC124900184, LOC124900192, LOC124900193, LOC124900196, LOC124900202, LOC124900204,
LOC124900207, LOC124900212, LOC124900217, LOC124900220, LOC124900228, LOC124900229, LOC124900235, LOC124900236, LOC124900237, LOC124900238, LOC124900239, LOC124900241, LOC124900242, LOC124900243, LOC124900246, LOC124900247, LOC124900256, LOC124900257, LOC124900259, LOC124900263, LOC124900267, LOC124900268, LOC124900269, LOC124900270, LOC124900271,
LOC124900275, LOC124900291, LOC124900293, LOC124900294, LOC124900296, LOC124900297, LOC124900304, LOC124900305, LOC124900306, LOC124900307, LOC124900310, LOC124900311, LOC124900312, LOC124900316, LOC124900318, LOC124900322, LOC124900323, LOC124900324, LOC124900326, LOC124900328, LOC124900329, LOC124900333, LOC124900339, LOC124900341, LOC124900343,
LOC124900344, LOC124900346, LOC124900347, LOC124900348, LOC124900349, LOC124900351, LOC124900356, LOC124900361, LOC124900364, LOC124900370, LOC124900372, LOC124900375, LOC124900376, LOC124900378, LOC124900379, LOC124900381, LOC124900382, LOC124900383, LOC124900393, LOC124900396, LOC124900398, LOC124900399, LOC124900406, LOC124900407, LOC124900410,
LOC124900411, LOC124900414, LOC124900421, LOC124900422, LOC124900426, LOC124900427, LOC124900428, LOC124900430, LOC124900431, LOC124900432, LOC124900434, LOC124900435, LOC124900441, LOC124900442, LOC124900444, LOC124900447, LOC124900449, LOC124900450, LOC124900453, LOC124900454, LOC124900457, LOC124900460, LOC124900461, LOC124900462, LOC124900463,
LOC124900464, LOC124900469, LOC124900470, LOC124900473, LOC124900476, LOC124900490, LOC124900500, LOC124900502, LOC124900508, LOC124900516, LOC124900518, LOC124900520, LOC124900521, LOC124900522, LOC124900526, LOC124900529, LOC124900530, LOC124900531, LOC124900532, LOC124900533, LOC124900536, LOC124900537, LOC124900538, LOC124900541, LOC124900552,
LOC124900553, LOC124900555, LOC124900558, LOC124900559, LOC124900561, LOC124900562, LOC124900589, LOC124900637, LOC124900638, LOC124900775, LOC124900792, LOC124900824, LOC124900838, LOC124900886, LOC124900887, LOC124900890, LOC124900891, LOC124900892, LOC124900916, LOC124901020, LOC124901037, LOC124901051, LOC124901075, LOC124901122, LOC124901168,
LOC124901186, LOC124901194, LOC124901196, LOC124901197, LOC124901220, LOC124901355, LOC124901405, LOC124901409, LOC124901449, LOC124901499, LOC124901506, LOC124901507, LOC124901508, LOC124901509, LOC124901524, LOC124901525, LOC124901526, LOC124901582, LOC124901635, LOC124901827, LOC124901858, LOC124901990, LOC124901995, LOC124902013, LOC124902045,
LOC124902062, LOC124902079, LOC124902081, LOC124902100, LOC124902101, LOC124902105, LOC124902108, LOC124902280, LOC124902324, LOC124902453, LOC124902477, LOC124902534, LOC124902537, LOC124902542, LOC124902567, LOC124902571, LOC124902595, LOC124902629, LOC124902694, LOC124902709, LOC124902723, LOC124902727, LOC124902752, LOC124902769, LOC124902815,
LOC124902819, LOC124902824, LOC124902825, LOC124902826, LOC124902828, LOC124902860, LOC124902888, LOC124902897, LOC124902904, LOC124902923, LOC124902940, LOC124902964, LOC124902995, LOC124903031, LOC124903037, LOC124903074, LOC124903100, LOC124903101, LOC124903233, LOC124903255, LOC124903372, LOC124903398, LOC124903416, LOC124903419, LOC124903421,
LOC124903435, LOC124903437, LOC124903523, LOC124903567, LOC124903590, LOC124903595, LOC124903615, LOC124903619, LOC124903629, LOC124903667, LOC124903670, LOC124903770, LOC124903784, LOC124903809, LOC124903852, LOC124903883, LOC124903916, LOC124903931, LOC124903956, LOC124904039, LOC124904048, LOC124904072, LOC124904114, LOC124904115, LOC124904117,
LOC124904137, LOC124904151, LOC124904152, LOC124904153, LOC124904154, LOC124904242, LOC124904363, LOC124904381, LOC124904382, LOC124904434, LOC124904441, LOC124904478, LOC124904498, LOC124904522, LOC124904535, LOC124904542, LOC124904544, LOC124904546, LOC124904553, LOC124904580, LOC124904582, LOC124904585, LOC124904613, LOC124904631, LOC124904634,
LOC124904642, LOC124904668, LOC124904671, LOC124904686, LOC124904687, LOC124904695, LOC124904701, LOC124904756, LOC124904769, LOC124904778, LOC124904795, LOC124904802, LOC124904808, LOC124904812, LOC124904863, LOC124904880, LOC124904882, LOC124904890, LOC124904917, LOC124904963, LOC124904965, LOC124904983, LOC124904984, LOC124905013, LOC124905040,
LOC124905065, LOC124905068, LOC124905092, LOC124905119, LOC124905134, LOC124905166, LOC124905170, LOC124905269, LOC124905270, LOC124905271, LOC124905290, LOC124905293, LOC124905349, LOC124905951, LOC124906002, LOC124906013, LOC124906135, LOC124906140, LOC124906143, LOC124906147, LOC124906194, LOC124906209, LOC124906280, LOC124906339, LOC124906346,
LOC124906348, LOC124906379, LOC124906380, LOC124906381, LOC124906712, LOC124906892, LOC124907725, LOC124907760, LOC124907913, LOC124907978, LOC124907998, LOC124908064, LOC124909376, LOC124909401, LOC124909425, LOC124909446, LOC127814295, LOC128071543, LOC133332, LOC153910, LOC154449, LOC158434, LOC196469, LOC283038, LOC283299,
LOC283683, LOC284788, LOC284798, LOC285097, LOC285638, LOC285804, LOC286083, LOC317727, LOC339666, LOC339685, LOC388248, LOC388282, LOC389602, LOC390282, LOC390846, LOC391713, LOC392266, LOC392555, LOC392787, LOC400026, LOC400036, LOC400622, LOC401703, LOC402192, LOC403312,
LOC441179, LOC441887, LOC442497, LOC613206, LOC642361, LOC643014, LOC644335, LOC644909, LOC645266, LOC645405, LOC645482, LOC645967, LOC646012, LOC646112, LOC646548, LOC646665, LOC646870, LOC729141, LOC729254, LOC729532, LOC729654, LOC729732, LOC730098, LOC730338, LOC730668,
LOC780529, LOC93429, LOH12CR2, LOLI1, LONP1, LONP2, LONRF1, LONRF2, LONRF3, LOX, LOXHD1, LOXL1, LOXL1-AS1, LOXL2, LOXL2-AS1, LOXL3, LOXL4, LPA, LPAL2, LPAR1, LPAR2, LPAR3, LPAR5, LPAR6, LPCAT1,
LPCAT2, LPCAT2BP, LPCAT3, LPCAT4, LPGAT1, LPGAT1-AS1, LPIN1, LPIN2, LPIN3, LPL, LPO, LPP, LPP-AS2, LPXN, LRAT, LRATD1, LRATD2, LRBA, LRBA-AS1, LRCH1, LRCH3, LRCH4, LRCOL1, LRFN1, LRFN2,
LRFN3, LRFN4, LRFN5, LRG1, LRGUK, LRIF1, LRIG1, LRIG2, LRIG2-DT, LRIG3, LRIG3-DT, LRIT2, LRMDA, LRP1, LRP1-AS, LRP10, LRP11, LRP11-AS1, LRP12, LRP1B, LRP2, LRP2BP, LRP3, LRP4, LRP4-AS1,
LRP5, LRP5L, LRP6, LRP8, LRPAP1, LRPPRC, LRR1, LRRC1, LRRC10B, LRRC14, LRRC14B, LRRC17, LRRC18, LRRC19, LRRC2, LRRC20, LRRC23, LRRC25, LRRC26, LRRC27, LRRC28, LRRC3, LRRC3-DT, LRRC31, LRRC32,
LRRC32-AS1, LRRC34, LRRC36, LRRC37A11P, LRRC37A13P, LRRC37A15P, LRRC37A16P, LRRC37A17P, LRRC37A3, LRRC37A5P, LRRC37A6P, LRRC37A7P, LRRC37B, LRRC3B, LRRC4, LRRC40, LRRC41, LRRC42, LRRC43, LRRC45, LRRC46, LRRC47, LRRC49, LRRC4B, LRRC4C,
LRRC51, LRRC52-AS1, LRRC53, LRRC55, LRRC56, LRRC57, LRRC58, LRRC59, LRRC61, LRRC63, LRRC66, LRRC69, LRRC7, LRRC70, LRRC71, LRRC72, LRRC73, LRRC74A, LRRC74B, LRRC75A, LRRC75B, LRRC77P, LRRC78P, LRRC8A, LRRC8B,
LRRC8C, LRRC8C-DT, LRRC8D, LRRC8E, LRRC9, LRRCC1, LRRD1, LRRFIP1, LRRFIP2, LRRFIP2P1, LRRIQ3, LRRK1, LRRK2, LRRN1, LRRN2, LRRN3, LRRN4, LRRN4CL, LRRTM1, LRRTM2, LRRTM3, LRRTM4, LRSAM1, LRTM1, LRTM2,
LRWD1, LSAMP, LSAMP-AS1, LSG1, LSM1, LSM10, LSM11, LSM12, LSM14A, LSM14B, LSM1P2, LSM2, LSM2P1, LSM3, LSM4, LSM5, LSM6, LSM7, LSM8, LSMEM1, LSMEM2, LSP1, LSP1P1, LSP1P4, LSR,
LSS, LST1, LTA, LTA4H, LTAP1, LTB, LTB4R, LTB4R2, LTBP1, LTBP2, LTBP3, LTBP4, LTBR, LTC4S, LTF, LTK, LTN1, LTO1, LTO1P1, LTV1, LTV1P1, LUADT1, LUARIS, LUC7L, LUC7L2,
LUC7L3, LUCAT1, LUM, LURAP1, LURAP1L, LUZP1, LUZP4P1, LUZP6, LVRN, LXN, LY6D, LY6E, LY6G5B, LY6G5C, LY6G6C, LY6G6D, LY6G6F, LY6G6F-LY6G6D, LY6K, LY6S-AS1, LY75, LY75-CD302, LY86, LY86-AS1, LY9,
LY96, LYAR, LYG1, LYG2, LYL1, LYLDT1, LYN, LYNX1, LYPD1, LYPD3, LYPD5, LYPD6, LYPD6B, LYPD8, LYPLA1, LYPLA2, LYPLAL1, LYPLAL1-DT, LYRM1, LYRM2, LYRM4, LYRM7, LYRM9, LYSET, LYSMD1,
LYSMD2, LYSMD3, LYSMD4, LYST, LYST-AS1, LYVE1, LYZ, LYZL4, LYZL6, LZIC, LZTFL1, LZTR1, LZTS1, LZTS1-AS1, LZTS2, LZTS3, M1AP, M6PR, MAB21L2, MAB21L3, MACC1, MACC1-AS1, MACC1-OT1, MACF1, MACIR,
MACO1, MACROD1, MACROD2, MACROH2A1, MACROH2A2, MAD1L1, MAD2L1, MAD2L1BP, MAD2L2, MADCAM1, MADD, MADD-AS1, MAEA, MAEL, MAF, MAF1, MAFA, MAFB, MAFF, MAFG, MAFG-AS1, MAFTRR, MAG, MAGEA11, MAGEA12,
MAGEB1, MAGEB2, MAGEB5, MAGEC3, MAGED1, MAGED2, MAGEE1, MAGEF1, MAGEH1, MAGI1, MAGI1-IT1, MAGI2, MAGI2-AS3, MAGI3, MAGIX, MAGOH, MAGOH-DT, MAGOHB, MAGT1, MAHAC, MAIP1, MAJIN, MAK, MAK16, MAL,
MAL2, MAL2-AS1, MALAT1, MALL, MALRD1, MALRD1-AS1, MALSU1, MALT1, MALT1-AS1, MAMDC2, MAMDC2-AS1, MAMDC4, MAML1, MAML2, MAML3, MAMLD1, MAMSTR, MAN1A1, MAN1A2, MAN1B1, MAN1B1-DT, MAN1C1, MAN2A1, MAN2A2, MAN2B1,
MAN2B2, MAN2C1, MANBA, MANBAL, MANCR, MANEA, MANEA-DT, MANEAL, MANEALP1, MANF, MANSC1, MANSC4, MAOA, MAP10, MAP1A, MAP1B, MAP1LC3A, MAP1LC3B, MAP1LC3B2, MAP1LC3C, MAP1S, MAP2, MAP2K1, MAP2K2, MAP2K3,
MAP2K4, MAP2K4P1, MAP2K5, MAP2K5-DT, MAP2K6, MAP2K7, MAP3K1, MAP3K10, MAP3K11, MAP3K12, MAP3K13, MAP3K14, MAP3K15, MAP3K19, MAP3K2, MAP3K2-DT, MAP3K20, MAP3K20-AS1, MAP3K21, MAP3K3, MAP3K4, MAP3K4-AS1, MAP3K5, MAP3K5-AS1, MAP3K6,
MAP3K7, MAP3K7CL, MAP3K8, MAP3K9, MAP3K9-DT, MAP4, MAP4K1, MAP4K1-AS1, MAP4K2, MAP4K3, MAP4K3-DT, MAP4K4, MAP4K5, MAP6, MAP6D1, MAP7, MAP7-AS1, MAP7D1, MAP7D2, MAP7D3, MAP9, MAPDA, MAPK1, MAPK10, MAPK10-AS1,
MAPK11, MAPK12, MAPK13, MAPK14, MAPK15, MAPK1IP1L, MAPK3, MAPK4, MAPK6, MAPK6-DT, MAPK7, MAPK8, MAPK8IP1, MAPK8IP2, MAPK8IP3, MAPK8IP3-AS1, MAPK9, MAPK9-DT, MAPKAP1, MAPKAPK2, MAPKAPK3, MAPKAPK5, MAPKAPK5-AS1, MAPKBP1, MAPRE1,
MAPRE2, MAPRE3, MAPRE3-AS1, MAPT, MAPT-IT1, MARCHF1, MARCHF10, MARCHF10-DT, MARCHF11, MARCHF2, MARCHF3, MARCHF4, MARCHF5, MARCHF6, MARCHF6-DT, MARCHF7, MARCHF8, MARCHF9, MARCKS, MARCKSL1, MARCO, MARCOL, MARF1, MARK1, MARK2,
MARK2P11, MARK2P14, MARK2P18, MARK2P19, MARK2P4, MARK3, MARK3P1, MARK4, MARS1, MARS2, MARVELD1, MARVELD2, MARVELD3, MAS1L, MASCRNA, MASP1, MASP2, MAST1, MAST2, MAST3, MAST4, MASTL, MAT1A, MAT2A, MAT2B,
MATCAP1, MATCAP2, MATK, MATN1, MATN1-AS1, MATN2, MATN3, MATN4, MATR3, MAU2, MAVS, MAX, MAX-AS1, MAZ, MB, MB21D2, MBD1, MBD2, MBD3, MBD3L1, MBD4, MBD5, MBD6, MBIP, MBL1P,
MBL2, MBL3P, MBLAC1, MBLAC2, MBNL1, MBNL1-AS1, MBNL2, MBNL3, MBOAT1, MBOAT2, MBOAT4, MBOAT7, MBP, MBTD1, MBTPS1, MBTPS2, MC1R, MC3R, MC5R, MCAM, MCAT, MCC, MCCC1, MCCC2, MCEE,
MCEMP1, MCF2, MCF2L, MCF2L2, MCF2L2P1, MCFD2, MCFD2-AS1, MCHR1, MCHR2, MCHR2-AS1, MCIDAS, MCL1, MCM10, MCM2, MCM3, MCM3AP, MCM3AP-AS1, MCM4, MCM5, MCM6, MCM7, MCM8, MCM8-AS1, MCM9, MCMBP,
MCMDC2, MCOLN1, MCOLN2, MCOLN3, MCPH1, MCPH1-DT, MCRIP1, MCRIP2, MCRIP2P2, MCRS1, MCTP1, MCTP2, MCTS1, MCTS2, MCU, MCUB, MCUR1, MCUR1-AS1, MDC1, MDFI, MDFIC, MDGA1, MDGA2, MDH1, MDH1B,
MDH2, MDK, MDM2, MDM4, MDN1, MDP1, MDS2, ME1, ME2, ME3, MEA1, MEAF6, MEAK7, MECOM, MECOM-AS1, MECP2, MECR, MED1, MED10, MED11, MED12, MED12L, MED13, MED13L, MED14,
MED14P1, MED15, MED15P9, MED16, MED17, MED18, MED19, MED20, MED21, MED22, MED23, MED24, MED25, MED26, MED27, MED28, MED28-DT, MED28P2, MED28P3, MED28P6, MED29, MED30, MED31, MED4, MED4-AS1,
MED6, MED7, MED8, MED9, MEF2A, MEF2C, MEF2C-AS1, MEF2C-AS2, MEF2D, MEFV, MEG3, MEGF10, MEGF11, MEGF6, MEGF8, MEGF9, MEI1, MEI4, MEIG1, MEIKIN, MEIOB, MEIOC, MEIS1, MEIS1-AS2, MEIS2,
MEIS3, MELK, MELTF, MELTF-AS1, MEMO1, MEMO1P4, MEMO1P5, MEN1, MEOX1, MEOX2, MEPCE, MERTK, MESD, MESP1, MESP2, MEST, MESTP3, MET, METAP1, METAP1D, METAP2, Metazoa_SRP, METRN, METRNL, METTL1,
METTL13, METTL14, METTL14-DT, METTL15, METTL16, METTL17, METTL18, METTL21A, METTL21AP1, METTL21C, METTL21EP, METTL22, METTL23, METTL24, METTL25, METTL25B, METTL26, METTL27, METTL2A, METTL2B, METTL3, METTL4, METTL5, METTL5P3, METTL5P4,
METTL6, METTL8, METTL9, MEX3A, MEX3B, MEX3C, MEX3D, MFAP1, MFAP2, MFAP3, MFAP4, MFAP5, MFF, MFF-DT, MFFP3, MFGE8, MFHAS1, MFN1, MFN2, MFNG, MFRP, MFSD1, MFSD11, MFSD12, MFSD2A,
MFSD2B, MFSD6, MFSD6L, MFSD8, MGA, MGAM, MGAM2, MGAT1, MGAT2, MGAT3, MGAT4A, MGAT4B, MGAT4D, MGAT4EP, MGAT5, MGAT5B, MGC12916, MGC16275, MGC27382, MGLL, MGME1, MGMT, MGP, MGRN1, MGST1,
MGST2, MGST3, MHENCR, MIA, MIA2, MIA2-AS1, MIA3, MIAT, MIATNB, MIB1, MIB2, MICA, MICA-AS1, MICAL1, MICAL2, MICAL3, MICALL1, MICALL2, MICB, MICF, MICOS10, MICOS10-DT, MICOS13, MICU1, MICU2,
MICU3, MID1, MID1IP1, MID2, MIDEAS, MIDEAS-AS1, MIDN, MIEF1, MIEF2, MIEN1, MIER1, MIER2, MIER3, MIF, MIF4GD, MIF4GD-DT, MIGA1, MIGA2, MIIP, MILIP, MILR1, MIMS1, MIMS2, MINAR1, MINCR,
MINDY1, MINDY2, MINDY2-DT, MINDY3, MINDY4, MINDY4B, MINK1, MINPP1, MIOS, MIOX, MIOXP1, MIP, MIPEP, MIPEPP3, MIPOL1, MIR1-1, MIR1-1HG, MIR100HG, MIR101-1, MIR101-2, MIR103A2, MIR103B1, MIR103B2, MIR106AHG, MIR106B,
MIR107, MIR1183, MIR1185-1, MIR1193, MIR1203, MIR1205, MIR1206, MIR1207, MIR1208, MIR1224, MIR1227, MIR122HG, MIR1238, MIR124-1HG, MIR124-2, MIR124-2HG, MIR124-3, MIR1243, MIR1244-2, MIR1244-3, MIR1244-4, MIR1245B, MIR1246, MIR1250, MIR1253,
MIR1255A, MIR1255B1, MIR1255B2, MIR1256, MIR1258, MIR125A, MIR126, MIR1260A, MIR1260B, MIR1268A, MIR1268B, MIR1269A, MIR1269B, MIR1271, MIR1273C, MIR1273H, MIR1278, MIR1279, MIR128-1, MIR1282, MIR1283-1, MIR1284, MIR1289-1, MIR1289-2, MIR129-1,
MIR129-2, MIR1293, MIR1294, MIR1295A, MIR1296, MIR1297, MIR1299, MIR1302-1, MIR1302-3, MIR1302-4, MIR1302-8, MIR1303, MIR130A, MIR130AHG, MIR132, MIR1322, MIR133A1HG, MIR133B, MIR137HG, MIR138-2, MIR140, MIR142HG, MIR145, MIR146B, MIR1470,
MIR1471, MIR148B, MIR149, MIR150, MIR151A, MIR151B, MIR152, MIR153-1, MIR153-2, MIR1537, MIR1538, MIR155HG, MIR1587, MIR15B, MIR16-1, MIR16-2, MIR17HG, MIR181A1, MIR181A2HG, MIR181B1, MIR181B2, MIR182, MIR1827, MIR183, MIR184,
MIR185, MIR186, MIR187, MIR188, MIR190B, MIR191, MIR1911, MIR1913, MIR1915, MIR1915HG, MIR193A, MIR193B, MIR193BHG, MIR194-2HG, MIR196A1, MIR196A2, MIR1972-1, MIR1976, MIR199A2, MIR199B, MIR200B, MIR203B, MIR204, MIR2052, MIR2054,
MIR205HG, MIR208A, MIR208B, MIR210, MIR210HG, MIR2113, MIR2113HG, MIR2114, MIR2115, MIR2116, MIR2117HG, MIR212, MIR216A, MIR217, MIR218-2, MIR219A1, MIR219A2HG, MIR221, MIR222, MIR223HG, MIR2276, MIR2278, MIR22HG, MIR2355, MIR23A,
MIR2467, MIR25, MIR2681, MIR26B, MIR27A, MIR27B, MIR298, MIR300, MIR301A, MIR301B, MIR302C, MIR302CHG, MIR302D, MIR302F, MIR30B, MIR30C1, MIR30C2, MIR30E, MIR3115, MIR3116-2, MIR3121, MIR3124, MIR3125, MIR3126, MIR3127,
MIR3128, MIR3130-1, MIR3130-2, MIR3131, MIR3133, MIR3135A, MIR3138, MIR3140, MIR3141, MIR3142, MIR3142HG, MIR3143, MIR3145, MIR3146, MIR3148, MIR3150A, MIR3150BHG, MIR3152, MIR3153, MIR3154, MIR3155A, MIR3155B, MIR3157, MIR3159, MIR3160-1,
MIR3160-2, MIR3161, MIR3163, MIR3164, MIR3165, MIR3166, MIR3169, MIR3173, MIR3176, MIR3177, MIR3178, MIR3180-4, MIR3180-5, MIR3181, MIR3183, MIR3185, MIR3187, MIR3188, MIR3189, MIR3190, MIR3192, MIR3193, MIR3194, MIR3195, MIR3196,
MIR3197, MIR3198-1, MIR3199-2, MIR31HG, MIR3202-2, MIR320A, MIR320B1, MIR320C1, MIR323B, MIR325, MIR325HG, MIR331, MIR339, MIR33B, MIR342, MIR345, MIR34AHG, MIR34B, MIR34C, MIR3529, MIR3609, MIR3611, MIR3613, MIR3617, MIR362,
MIR3621, MIR3646, MIR3649, MIR3651, MIR365A, MIR365BHG, MIR3660, MIR3661, MIR3662, MIR3663, MIR3663HG, MIR3664, MIR3665, MIR3667HG, MIR367, MIR3671, MIR3675, MIR3677, MIR3678, MIR3679, MIR3680-1, MIR3681, MIR3681HG, MIR3683, MIR3684,
MIR3685, MIR3686, MIR3689E, MIR3689F, MIR3691, MIR3692, MIR370, MIR3713, MIR374A, MIR375, MIR376A2, MIR376C, MIR378A, MIR378C, MIR378D2HG, MIR378F, MIR378G, MIR378J, MIR380, MIR383, MIR3910-2, MIR3912, MIR3913-1, MIR3914-1, MIR3914-2,
MIR3920, MIR3922, MIR3925, MIR3926-2, MIR3928, MIR3929, MIR3934, MIR3936HG, MIR3939, MIR3942, MIR3944, MIR3945, MIR3945HG, MIR3976HG, MIR3977, MIR422A, MIR425, MIR4252, MIR4253, MIR4254, MIR4256, MIR4257, MIR4258, MIR4259, MIR4261,
MIR4262, MIR4268, MIR4271, MIR4272, MIR4276, MIR4277, MIR4278, MIR4279, MIR4280, MIR4280HG, MIR4281, MIR4282, MIR4284, MIR4285, MIR4286, MIR4287, MIR4289, MIR429, MIR4290, MIR4290HG, MIR4291, MIR4293, MIR4294, MIR4295, MIR4297,
MIR4299, MIR4300HG, MIR4301, MIR4302, MIR4305, MIR4306, MIR4307HG, MIR4308, MIR4309, MIR4312, MIR4314, MIR4317, MIR4318, MIR4320, MIR4322, MIR4323, MIR4330, MIR4421, MIR4422, MIR4422HG, MIR4423, MIR4424, MIR4425, MIR4427, MIR4428,
MIR4429, MIR4430, MIR4432HG, MIR4433A, MIR4433B, MIR4434, MIR4435-1, MIR4435-2, MIR4435-2HG, MIR4436A, MIR4437, MIR4438, MIR4439, MIR4441, MIR4443, MIR4444-2, MIR4447, MIR4448, MIR4449, MIR4450, MIR4451, MIR4452, MIR4453HG, MIR4456, MIR4457,
MIR4458HG, MIR4460, MIR4462, MIR4463, MIR4464, MIR4465, MIR4466, MIR4470, MIR4471, MIR4472-2, MIR4473, MIR4475, MIR4477A, MIR4477B, MIR4478, MIR4479, MIR4480, MIR4481, MIR4482, MIR4486, MIR4487, MIR4488, MIR4492, MIR4493, MIR4497,
MIR4498, MIR4499, MIR449C, MIR4500, MIR4500HG, MIR4501, MIR4502, MIR4503, MIR4504, MIR4505, MIR4506, MIR4507, MIR4508, MIR4510, MIR4511, MIR4512, MIR4513, MIR4514, MIR4515, MIR4518, MIR4519, MIR451B, MIR4520-2, MIR4521, MIR4522,
MIR4524A, MIR4524B, MIR4525, MIR4526, MIR4527HG, MIR4529, MIR4530, MIR4531, MIR4533, MIR4535, MIR4536-1, MIR4537, MIR4538, MIR4540, MIR4633, MIR4634, MIR4635, MIR4636, MIR4637, MIR4638, MIR4639, MIR4641, MIR4643, MIR4644, MIR4645,
MIR4646, MIR4648, MIR4650-1, MIR4650-2, MIR4652, MIR4653, MIR4654, MIR4659A, MIR4659B, MIR466, MIR4660, MIR4661, MIR4662A, MIR4662B, MIR4664, MIR4665, MIR4666A, MIR4670, MIR4672, MIR4674, MIR4676, MIR4678, MIR4681, MIR4682, MIR4685,
MIR4688, MIR4689, MIR4692, MIR4696, MIR4697HG, MIR4701, MIR4703, MIR4706, MIR4710, MIR4711, MIR4713, MIR4713HG, MIR4715, MIR4716, MIR4717, MIR4719, MIR4725, MIR4727, MIR4729, MIR4733, MIR4733HG, MIR4734, MIR4735, MIR4736, MIR4737,
MIR4740, MIR4742, MIR4743, MIR4744, MIR4746, MIR4749, MIR4752, MIR4753, MIR4754, MIR4755, MIR4757, MIR4760, MIR4762, MIR4764, MIR4766, MIR4767, MIR4769, MIR4771-2, MIR4773-1, MIR4773-2, MIR4774, MIR4777, MIR4778, MIR4779, MIR4780,
MIR4782, MIR4783, MIR4787, MIR4789, MIR4791, MIR4795, MIR4796, MIR4798, MIR4799, MIR4802, MIR486-1, MIR487B, MIR488, MIR494, MIR496, MIR498, MIR4999, MIR499A, MIR499B, MIR5000, MIR5002, MIR5009, MIR500A, MIR501, MIR5011,
MIR502, MIR505, MIR508, MIR5087, MIR5089, MIR5091, MIR5092, MIR5093, MIR5094, MIR515-1, MIR516A2, MIR517A, MIR5186, MIR5188, MIR5189, MIR518A1, MIR5191, MIR5192, MIR5194, MIR5195, MIR519C, MIR520A, MIR520B, MIR520C, MIR520F,
MIR521-1, MIR521-2, MIR523, MIR526A1, MIR532, MIR543, MIR544B, MIR545, MIR548A2, MIR548AA2, MIR548AC, MIR548AD, MIR548AE2, MIR548AG1, MIR548AI, MIR548AJ1, MIR548AL, MIR548AQ, MIR548AS, MIR548AU, MIR548AW, MIR548AY, MIR548AZ, MIR548B, MIR548BA,
MIR548C, MIR548D2, MIR548G, MIR548H1, MIR548H2, MIR548H3, MIR548H4, MIR548H5, MIR548I2, MIR548L, MIR548M, MIR548O, MIR548O2, MIR548S, MIR548T, MIR548U, MIR548X, MIR548X2, MIR548XHG, MIR548Z, MIR549A, MIR550A1, MIR550B1, MIR553, MIR556,
MIR5571, MIR5581, MIR5582, MIR5583-1, MIR5583-2, MIR5584, MIR5588, MIR5589, MIR5591, MIR563, MIR567, MIR5680, MIR5681B, MIR5683, MIR5684, MIR5685, MIR5687, MIR5689HG, MIR569, MIR5690, MIR5691, MIR5692A1, MIR5692B, MIR5692C1, MIR5693,
MIR5695, MIR5696, MIR5697, MIR5698, MIR5699, MIR570, MIR5704, MIR5705, MIR5706, MIR5707, MIR5708, MIR571, MIR572, MIR5739, MIR574, MIR575, MIR577, MIR578, MIR5787, MIR579, MIR582, MIR583, MIR583HG, MIR584, MIR587,
MIR589, MIR595, MIR596, MIR597, MIR598, MIR599, MIR600HG, MIR605, MIR6068, MIR607, MIR6071, MIR6076, MIR6077, MIR6080, MIR6081, MIR6082, MIR6083, MIR6089, MIR609, MIR6090, MIR6124, MIR6126, MIR6129, MIR6130, MIR6131,
MIR6134, MIR616, MIR6165, MIR617, MIR618, MIR620, MIR621, MIR623, MIR624, MIR625, MIR626, MIR629, MIR633, MIR634, MIR638, MIR640, MIR642A, MIR642B, MIR644A, MIR645, MIR646, MIR648, MIR649, MIR6499, MIR6500,
MIR6505, MIR6507, MIR6508, MIR6509, MIR651, MIR6512, MIR6515, MIR656, MIR659, MIR661, MIR670, MIR6715A, MIR6715B, MIR6718, MIR6720, MIR6728, MIR6729, MIR6737, MIR6738, MIR6740, MIR6745, MIR6747, MIR6753, MIR6754, MIR6757,
MIR676, MIR6760, MIR6761, MIR6769A, MIR6769B, MIR6771, MIR6777, MIR6779, MIR6780A, MIR6780B, MIR6781, MIR6782, MIR6783, MIR6786, MIR6788, MIR6790, MIR6796, MIR6801, MIR6802, MIR6804, MIR6806, MIR6807, MIR6813, MIR6815, MIR6816,
MIR6821, MIR6823, MIR6828, MIR6829, MIR6832, MIR6833, MIR6839, MIR6842, MIR6853, MIR6854, MIR6856, MIR6860, MIR6862-2, MIR6863, MIR6864, MIR6865, MIR6867, MIR6870, MIR6871, MIR6874, MIR6876, MIR6879, MIR6880, MIR6881, MIR6882,
MIR6885, MIR6888, MIR6889, MIR6891, MIR6892, MIR6894, MIR6895, MIR7-2, MIR7-3, MIR7-3HG, MIR708, MIR7111, MIR7150, MIR7151, MIR7152, MIR7154, MIR7155, MIR7156, MIR7158, MIR7160, MIR744, MIR7515, MIR759, MIR760, MIR762,
MIR762HG, MIR765, MIR770, MIR7843, MIR7845, MIR7848, MIR7849, MIR7850, MIR7851, MIR7852, MIR7853, MIR7854, MIR7973-2, MIR7974, MIR7976, MIR7977, MIR802, MIR8052, MIR8054, MIR8058, MIR8059, MIR8060, MIR8061, MIR8064, MIR8066,
MIR8073, MIR8074, MIR8077, MIR8079, MIR8080, MIR8081, MIR8083, MIR8084, MIR8086, MIR8485, MIR873, MIR875, MIR877, MIR9-1, MIR9-1HG, MIR9-3HG, MIR924, MIR924HG, MIR93, MIR933, MIR934, MIR938, MIR941-1, MIR941-2, MIR941-3,
MIR941-4, MIR941-5, MIR942, MIR944, MIR95, MIR9500, MIR96, MIR98, MIR99A, MIR99AHG, MIR99B, MIRLET7A1, MIRLET7A1HG, MIRLET7E, MIRLET7F1, MIRLET7I, MIRLET7IHG, MIS12, MIS18A, MIS18BP1, MISFA, MISO1, MISP3, MITD1, MITF,
MIX23, MIXL1, MKI67, MKKS, MKLN1, MKLN1-AS, MKNK1, MKNK2, MKRN1, MKRN2, MKRN2OS, MKRN3, MKS1, MKX, MLANA, MLC1, MLEC, MLECP1, MLF1, MLF1-DT, MLF2, MLH1, MLH3, MLIP-IT1, MLKL,
MLLT1, MLLT10, MLLT10P2, MLLT11, MLLT3, MLLT6, MLNR, MLPH, MLST8, MLX, MLXIP, MLXIPL, MLYCD, MMAB, MMACHC, MMACHCP1, MMADHC, MMADHC-DT, MMD, MME, MMEL1, MMGT1, MMP10, MMP11, MMP12,
MMP13, MMP14, MMP15, MMP16, MMP17, MMP19, MMP2, MMP20-AS1, MMP23B, MMP24, MMP24OS, MMP25, MMP26, MMP27, MMP28, MMP3, MMP7, MMP8, MMP9, MMRN1, MMRN2, MMS19, MMS22L, MMUT, MN1,
MNAT1, MND1, MNDA, MNMIP1, MNS1, MNT, MNX1, MOAP1, MOB1A, MOB1AP1, MOB1B, MOB2, MOB3A, MOB3B, MOB3C, MOB4, MOBP, MOCOS, MOCS1, MOCS2, MOCS2-DT, MOCS3, MOG, MOGAT1, MOGAT2,
MOGAT3, MOGS, MOK, MON1A, MON1B, MON2, MORC1, MORC1-AS1, MORC2, MORC2-AS1, MORC3, MORC4, MORF4L1, MORF4L2, MORN1, MORN2, MORN3, MORN4, MORN5, MOS, MOSMO, MOSPD1, MOSPD2, MOSPD3, MOV10,
MOV10L1, MOXD1, MOXD2P, MPC1, MPC2, MPDU1, MPDU1-AS1, MPDZ, MPEG1, MPG, MPHOSPH10, MPHOSPH10P1, MPHOSPH6, MPHOSPH8, MPHOSPH9, MPI, MPIG6B, MPLKIP, MPND, MPO, MPP1, MPP2, MPP3, MPP4, MPP7,
MPPE1, MPPE1P2, MPPED2, MPRIP, MPST, MPV17, MPV17L, MPV17L2, MPZ, MPZL1, MPZL2, MPZL3, MR1, MRAP, MRAP2, MRAS, MRC1, MRC2, MRE11, MREG, MRFAP1, MRFAP1L1, MRFAP1L2, MRGBP, MRGPRD,
MRGPRG, MRGPRG-AS1, MRGPRX1, MRGPRX11P, MRGPRX13P, MRGPRX2, MRGPRX3, MRGPRX4, MRGPRX8P, MRGPRX9P, MRI1, MRLN, MRM1, MRM2, MRM3, MRNIP, MRNIP-DT, MRO, MROCKI, MROH1, MROH2A, MROH2B, MROH3P, MROH5, MROH6,
MROH7, MROH8, MRPL1, MRPL10, MRPL11, MRPL12, MRPL13, MRPL14, MRPL15, MRPL16, MRPL17, MRPL18, MRPL19, MRPL2, MRPL20, MRPL20-AS1, MRPL21, MRPL22, MRPL24, MRPL27, MRPL28, MRPL2P1, MRPL3, MRPL30, MRPL32,
MRPL33, MRPL34, MRPL35, MRPL35P1, MRPL35P2, MRPL36, MRPL37, MRPL38, MRPL39, MRPL4, MRPL40, MRPL41, MRPL42, MRPL42P3, MRPL42P6, MRPL43, MRPL44, MRPL45, MRPL46, MRPL47, MRPL48, MRPL49, MRPL50, MRPL51, MRPL52,
MRPL53, MRPL54, MRPL55, MRPL57, MRPL57P3, MRPL57P6, MRPL58, MRPL9, MRPS10, MRPS10P2, MRPS11, MRPS12, MRPS14, MRPS15, MRPS16, MRPS17, MRPS17P5, MRPS18A, MRPS18B, MRPS18C, MRPS2, MRPS21, MRPS21P7, MRPS22, MRPS23,
MRPS24, MRPS25, MRPS26, MRPS27, MRPS28, MRPS30, MRPS30-DT, MRPS31, MRPS31P1, MRPS31P5, MRPS33, MRPS34, MRPS35, MRPS36P3, MRPS5, MRPS6, MRPS7, MRPS9, MRPS9-AS1, MRPS9-AS2, MRRF, MRS2, MRTFA, MRTFB, MRTO4,
MS4A1, MS4A12, MS4A13, MS4A14, MS4A15, MS4A18, MS4A19P, MS4A2, MS4A3, MS4A4A, MS4A4E, MS4A5, MS4A6A, MS4A6E, MS4A7, MS4A8, MSANTD1, MSANTD2, MSANTD2-AS1, MSANTD3, MSANTD4, MSC, MSC-AS1, MSGN1, MSH2,
MSH3, MSH4, MSH5, MSH5-SAPCD1, MSH6, MSI2, MSL1, MSL2, MSL3, MSL3P1, MSLN, MSLNL, MSMO1, MSMP, MSN, MSR1, MSRA, MSRB1, MSRB2, MSRB3, MSS51, MST1, MST1L, MST1R, MSTN,
MSTO1, MSX1, MSX2, MT-ATP6, MT-ATP8, MT-CO1, MT-CO2, MT-CO3, MT-CYB, MT-ND2, MT-ND4, MT-ND5, MT-ND6, MT-RNR1, MT-RNR2, MT-TA, MT-TC, MT-TD, MT-TE, MT-TF, MT-TH, MT-TI, MT-TK, MT-TM, MT-TN,
MT-TP, MT-TQ, MT-TS1, MT-TS2, MT-TT, MT-TV, MT-TW, MT-TY, MT1A, MT1B, MT1E, MT1F, MT1G, MT1H, MT1IP, MT1JP, MT1M, MT1X, MT2A, MTA1, MTA1-DT, MTA2, MTA3, MTA3P1, MTAP,
MTARC1, MTARC2, MTATP6P10, MTATP6P13, MTATP6P17, MTATP6P22, MTATP6P24, MTATP6P25, MTATP6P26, MTATP6P27, MTATP6P29, MTBP, MTCH1, MTCH2, MTCH2P2, MTCH2P4, MTCL1, MTCL2, MTCL3, MTCO1P12, MTCO1P17, MTCO1P20, MTCO1P21, MTCO1P3, MTCO1P35,
MTCO1P42, MTCO1P45, MTCO1P53, MTCO1P54, MTCO1P55, MTCO1P57, MTCO1P58, MTCO2P1, MTCO2P11, MTCO2P15, MTCO2P16, MTCO2P17, MTCO2P2, MTCO2P20, MTCO2P21, MTCO2P23, MTCO2P25, MTCO2P32, MTCO2P33, MTCO2P4, MTCO2P5, MTCO2P6, MTCO2P9, MTCO3P10, MTCO3P12,
MTCO3P21, MTCO3P23, MTCO3P24, MTCO3P29, MTCO3P31, MTCO3P35, MTCO3P38, MTCO3P44, MTCO3P45, MTCO3P47, MTCP1, MTCYBP10, MTCYBP12, MTCYBP16, MTCYBP18, MTCYBP19, MTCYBP21, MTCYBP33, MTCYBP34, MTCYBP35, MTCYBP42, MTCYBP44, MTCYBP45, MTDH, MTDHP1,
MTDHP5, MTERF1, MTERF2, MTERF3, MTERF4, MTF1, MTF2, MTFMT, MTFP1, MTFR1, MTFR1L, MTFR2, MTG1, MTG2, MTHFD1, MTHFD1L, MTHFD2, MTHFD2L, MTHFD2P1, MTHFD2P2, MTHFD2P3, MTHFR, MTHFS, MTHFSD, MTIF2
